Organism: Homo sapiens
Source: DIANA-TarBase v9

Targets supported by HITS-CLIP (249):
AAK1, ABCA2, ACTN1, ADAR, AFF2, AMOTL1, ANAPC11, ANK2, ANO2, ANXA2, AP1S1, ARHGAP39, ARHGEF18, ARMC6, ARMCX2, ARPC1B, ATXN1, BLTP2, BLVRB, BMP2K, BMP6, BUB3, C1QBP, C5orf24, CALR,
CAP2, CAPNS1, CBX1, CCT8, CD63, CDC42BPA, CDC50A, CDH5, CDV3, CEP350, CHD3, CKMT1A, CLTC, CNOT1, CNP, CNR1, CORO1C, COX5A, CPNE1, CPNE3, CRIM1, CS, CTSD, DIAPH1, DIP2C,
DNAJB12, DOCK4, DPYSL3, DTNB, DUSP6, DYNC1H1, ECE1, EDF1, EEF1G, EFHD2, EHD4, EIF2S2, EIF2S3, EIF4G2, ELF2, ENSG00000198211, ENSG00000254706, ENSG00000255508, ENSG00000259900, ENSG00000260371, ENSG00000267059, ENSG00000284292, EP400, EPS15L1, ERAP1,
ERH, FAM107B, FAM171A1, FBXL20, FKBP4, FLNB, FN1, FOXK1, FRY, FZD3, GNAS, GNS, GPM6A, GRIN2B, H4C12, HCFC2, HEATR1, HNRNPA2B1, HSP90AB1, HSPG2, HYPK, IDH2, INTS3, IQGAP3, IRF2BPL,
ISYNA1, KDELR1, KDM4A, KEAP1, KPNA1, KPNA4, KPNB1, LAMB1, LARP1, LASP1, LDB2, LMNA, LRRC8A, LUC7L3, MACF1, MAGED1, MAP1B, MAP2K4, MARCKSL1, MATR3, MBNL1, MED24, MED25, MFNG, MGAT2,
MMS19, MORC3, MROH7-TTC4, MSANTD2, MYH9, MYO10, MYOF, NAA15, NACA, NALCN, NAP1L1, NAV2, NCDN, NCOR2, NDUFA1, NELL2, NOMO1, NONO, NOS1AP, NOVA1, NUFIP2, NUP93, NXN, P4HB, PABPC1,
PAK2, PATL1, PCF11, PDGFC, PFKP, PHB2, PINX1, PITPNA, POP5, PPDPF, PPP4R1, PRAG1, PRPF8, PSAP, PSME3IP1, PTPN9, PTPRF, QKI, RAD21, RALGAPA1, RALYL, RAP1A, RBM39, RC3H2, RHOJ,
RICTOR, RNF146, RNPEPL1, RPL28, RPLP1, RPS9, SC5D, SCUBE1, SEPTIN2, SERPINB6, SESN3, SH3BP5, SIK3, SLC38A2, SNTB2, SON, SOX11, SOX4, SOX7, SPIN1, SPTAN1, SPTBN1, SRC, SREBF2, SRRM1,
STAG1, STK25, STMN2, STXBP1, SYT1, TAPT1, THBS1, TIAM2, TIE1, TIMM13, TINAGL1, TIPRL, TLN1, TMED10, TMED2, TMED7, TMED7-TICAM2, TMEM178B, TMEM248, TNRC18, TPT1, TRAP1, TRIM2, TRIO, TSPAN13,
TSPAN17, TTC4, TUBB, TUFM, TXNRD1, UBA1, UBE2Z, UBE4A, UQCR11, USP38, VASH2, VMP1, VPS28, WASL, WDFY3, WWC2, XPO6, YWHAQ, ZC3H18, ZC3H6, ZDHHC5, ZNF281, ZNF654, ZNF892

microRNA: hsa-miR-217-3p
